microRNA set: regulation of membrane permeability
Species: Mus musculus
Database: miEAA, miRPathDB GO Biological process mature

microRNAs (1):
- mmu-miR-16-5p
